# RAD6

Organism: Saccharomyces cerevisiae
Source: YeastEnrichr library PPI Hubs BioGRID 2018
Set type: interaction partners of the named gene

Genes (51):
- BFR1 (Bfr1p)
- BRE1 (E3 ubiquitin-protein ligase BRE1)
- BRE2 (Bre2p)
- CCR4 (CCR4-NOT core exoribonuclease subunit CCR4)
- CUE4 (Cue4p)
- CYCS
- DHH1 (DExD/H-box ATP-dependent RNA helicase DHH1)
- FBP1 (fructose 1,6-bisphosphate 1-phosphatase)
- GAL4 (galactose-responsive transcription factor GAL4)
- GCN4 (amino acid starvation-responsive transcription factor GCN4)
- GIS2 (mRNA-binding translational activator GIS2)
- H2B
- H3F3A
- H4
- HBA
- HIST1H2AC
- HIST1H2BA
- HIST1H2BD
- HIST2H2AC
- HIST2H2BE
- HIST3H3
- HIST4H4
- HTB1 (histone H2B)
- HTB2 (histone H2B)
- MPT5 (Mpt5p)
- MUB1 (MYND-type zinc finger protein MUB1)
- NAB2 (mRNA-binding protein NAB2)
- PAF1 (Paf1p)
- POL30 (proliferating cell nuclear antigen)
- PRE1 (proteasome core particle subunit beta 4)
- PRE2 (proteasome core particle subunit beta 5)
- PUF2 (Puf2p)
- PUF3 (mRNA-binding protein PUF3)
- RAD18 (E3 ubiquitin-protein ligase RAD18)
- RAD6 (E2 ubiquitin-conjugating protein RAD6)
- RNR4 (ribonucleotide-diphosphate reductase subunit RNR4)
- RPO21 (DNA-directed RNA polymerase II core subunit RPO21)
- RPS27A (40S ribosomal protein eS27 RPS27A)
- RTF1 (RNA polymerase-associated protein)
- SGV1 (cyclin-dependent serine/threonine protein kinase SGV1)
- SPB4 (ATP-dependent RNA helicase SPB4)
- SWD2 (WD-repeat containing protein SWD2)
- UBA1 (E1 ubiquitin-activating protein UBA1)
- UBA4 (Uba4p)
- UBA6
- UBC
- UBC9 (E2 SUMO-conjugating protein UBC9)
- UBI4 (ubiquitin)
- UBR1 (E3 ubiquitin-protein ligase UBR1)
- UBR2 (putative ubiquitin-protein ligase UBR2)
- VTS1 (Vts1p)
